Organism: Homo sapiens
Source: Enrichr library TargetScan microRNA 2017
Set type: predicted targets of a microRNA
Resource: http://www.targetscan.org/

Genes (1600):
A1CF, A2ML1, AAGAB, AAK1, ABCB10, ABCB9, ABHD10, ABHD2, ABI2, ABL1, ABL2, ACAD8, ACER2, ACER3, ACKR2, ACP3, ACSL6, ACTMAP, ACTR10, ACTR1A, ACVR2A, ACVR2B, ADAM11, ADAM18, ADAMTS5,
ADAT1, ADCY1, ADCY6, ADCY9, ADGRE2, ADGRF5, ADGRG2, AFF1, AFF2, AFF3, AFG2A, AGFG1, AGFG2, AHCYL2, AHR, AJAP1, AK2, AKAP11, AKAP19, AKAP6, AKNA, AKR1B10, ALDH1B1, ALDH1L2, ALDOB,
ALG10, ALG10B, ALG14, AMACR, AMER1, AMMECR1, AMOT, ANAPC16, ANAPC7, ANGPT2, ANGPTL2, ANKFY1, ANKRD28, ANKRD34C, ANO3, ANO7, ANP32E, ANXA1, APBA1, APEX2, APH1A, API5, APOBEC3F, APOBEC4, APOF,
APOL6, APOOL, AQP4, ARAP1, ARFGEF1, ARFGEF2, ARFIP2, ARHGAP11A, ARHGAP20, ARHGAP26, ARHGAP28, ARHGAP29, ARHGEF15, ARHGEF38, ARID2, ARID5B, ARK2N, ARL4A, ARL5A, ARMCX1, ARMH4, ARPP19, ARSJ, ARVCF, ASAH1,
ASB4, ASB6, ATAD2, ATOH8, ATP11C, ATP13A4, ATP1A2, ATP2C1, ATP5MG, ATP6V0A2, ATP6V1A, ATP6V1C2, ATP6V1F, ATP8B2, ATP8B4, ATRNL1, ATXN1, ATXN1L, ATXN3, ATXN7L3B, AUH, AXL, AZI2, B3GNT5, B3GNT7,
B3GNT9, B4GALT6, BACE2, BACH1, BACH2, BAG1, BASP1, BBS4, BCAN, BCAT1, BCDIN3D, BCL11A, BCL2, BCL2L11, BCL2L15, BCL2L2-PABPN1, BCO2, BEAN1, BEND3, BEND4, BEST2, BIRC6, BLOC1S6, BMPR2, BNC2,
BPNT2, BRAF, BRAP, C10orf90, C11orf68, C11orf98, C15orf32, C1GALT1, C1orf116, C1QTNF1, C1QTNF7, C3orf38, C3orf62, C4orf33, C5orf22, C6orf120, C8orf34, C9orf152, C9orf40, C9orf72, CABLES2, CABP7, CACNB4, CADM2, CALD1,
CALM1, CALM3, CAMK2G, CAND1, CANT1, CAPN6, CAPN7, CAPZA1, CARINH, CASC3, CASK, CASP14, CBFA2T2, CBFA2T3, CBL, CCDC126, CCDC137, CCDC141, CCDC184, CCDC43, CCDC47, CCDC60, CCDC85C, CCDC93, CCL17,
CCL22, CCL23, CCM2L, CCND2, CCNJ, CCNT2, CCR2, CD209, CD24, CD28, CD300E, CD302, CD59, CD6, CD86, CDC14A, CDC14B, CDC25A, CDC27, CDC34, CDC42BPA, CDC50B, CDC7, CDC73, CDH17,
CDH19, CDHR3, CDIN1, CDK1, CDK14, CDK6, CDKN1B, CDKN2B, CDO1, CDON, CDR2, CDS2, CDV3, CDYL, CELF2, CEMIP, CENPP, CEP126, CEP290, CEP350, CEP68, CFAP44, CFHR5, CFLAR, CHD6,
CHIA, CHM, CHRD, CHRNA5, CHTF8, CIMAP3, CISD2, CLCN5, CLDN1, CLEC2B, CLEC2D, CLEC4E, CLIP1, CLN6, CLSTN2, CLTC, CNGB3, CNOT7, CNTNAP3, CNTNAP3B, CNTRL, COL11A1, COL14A1, COL15A1, COL1A1,
COL1A2, COL24A1, COL3A1, COL4A3, COL8A2, COPG1, COPS2, COPZ1, COQ4, CORIN, CORO2A, CPA3, CPD, CPE, CPEB3, CPEB4, CPLANE1, CPLX4, CPM, CPN2, CPSF1, CPVL, CR1, CREB1, CREB3L1,
CREBL2, CRELD1, CRISP1, CRISP2, CRNKL1, CS, CSRNP3, CSTF2T, CT45A5, CTBS, CTDSP2, CTPS1, CTPS2, CTR9, CTSO, CTSV, CTXN2, CUX2, CWF19L2, CXCL10, CXCL12, CYBRD1, CYLD, CYP1A1, CYP20A1,
CYP2U1, CYP4F3, CYP4F8, DAZ1, DAZ2, DAZ3, DAZ4, DCAF15, DCAF17, DCDC2, DCP1A, DCP2, DCTN4, DDHD1, DDX18, DDX19A, DDX19B, DENND4B, DENND6A, DEPDC1, DFFA, DGAT1, DGCR8, DICER1, DIP2A,
DIPK1A, DIPK1C, DIS3, DISC1, DLGAP2, DMAC1, DNAI4, DNAJB12, DNAJC21, DNAJC27, DNM3, DOC2A, DOCK3, DOK6, DORIP1, DPP3, DPY19L4, DPYD, DRP2, DTNA, DTWD1, DTX4, DUS4L, DYDC2, DYNC2LI1,
DZIP1L, E2F6, E2F7, EBF1, ECRG4, EDA2R, EDNRB, EEA1, EEF2K, EEIG2, EFCAB5, EFL1, EIF2AK1, EIF2S2, EIF5AL1, EIF5B, ELAVL3, ELAVL4, ELF4, ELK4, ELMO2, ELMOD2, ELOA2, EMCN, ENPP1,
ENTPD1, ENY2, EP400, EPB41L2, EPB41L4A, EPB41L4B, EPC2, EPHA10, EPHA3, EPHA7, EPM2AIP1, EPS15, ERG, ERI1, ERICH3, ERLIN2, ERMN, ESR1, ESR2, ESYT3, EXOC4, EXOC5, EXOC8, EXOG, EYA3,
EYA4, EZH1, FAABTP, FAM110B, FAM124A, FAM135A, FAM13C, FAM161B, FAM169A, FAM177A1, FAM241A, FAM43B, FAN1, FAS, FASTKD2, FAXC, FBXL2, FBXL9P, FBXO27, FBXO32, FBXO36, FBXO45, FBXO47, FCHSD1, FCRL1,
FCRL4, FEM1C, FGD6, FGF14, FGF2, FGFR1, FHIP1A, FHL5, FKBP14, FKBP1A, FKTN, FLI1, FLRT1, FLT1, FLVCR2, FMN1, FMNL3, FMO2, FNIP1, FOLR2, FOXK2, FOXN1, FOXO1, FOXO3, FOXP2,
FOXRED2, FRMD4B, FUNDC2, FUT5, FUT6, FUZ, FXN, FYB1, FYRD1, FZD3, G3BP1, GAB2, GABARAP, GABRA2, GABRA4, GABRA5, GALC, GALNT13, GALNT7, GAN, GAREM2, GARIN6, GAS7, GATA6, GATAD1,
GCFC2, GCLC, GCNT4, GCSAML, GDAP2, GDF3, GDNF, GDPD4, GEMIN8, GGCX, GIN1, GIT1, GJA9, GJB2, GJB4, GLG1, GLI3, GLTP, GLUL, GNB3, GNG4, GNL1, GNL3L, GOLGA5, GOLGA8A,
GOLGA8B, GOSR2, GPCPD1, GPD1L, GPR156, GPR180, GPR88, GPRASP1, GPX3, GRAP, GRID1, GRIN3A, GRM5, GRPEL2, GSPT1, GTF3C3, GTPBP1, GUCY1A1, GUCY2C, GUF1, GXYLT1, GYG2, GYS2, H2BC5, H3-3B,
HAAO, HABP4, HADH, HAND1, HAP1, HAUS6, HCN1, HDAC9, HDX, HEATR5B, HECW2, HHAT, HHLA2, HIF1AN, HLA-DQA1, HLA-DQA2, HLF, HM13, HMG20A, HMGA1, HMGA2, HMMR, HMX2, HNRNPA3, HNRNPU,
HOMEZ, HOOK1, HOXA5, HOXA7, HOXA9, HOXB13, HOXB6, HOXB7, HOXB8, HOXC8, HP1BP3, HPSE2, HS2ST1, HS6ST3, HSBP1, HSD3B7, HSP90AA1, HTR1F, IBSP, ICOS, IDH1, IFT38, IFT57, IFT80, IGDCC4,
IGF1, IGF2BP1, IGF2BP3, IGFBP3, IGSF11, IKZF1, IKZF2, IL10RB, IL11RA, IL17RA, IL17RD, IL18BP, IL2, IL22RA2, IL6ST, IMPG2, INF2, ING5, INHBC, INMT, INO80D, INSR, IPO8, IPO9, IQCH,
IQCJ, IQCJ-SCHIP1, IRF4, ISG20, ITGA2, ITGAV, ITGAX, ITM2B, ITPR2, ITPR3, ITPRIPL2, JAZF1, KANSL2, KATNAL1, KATNBL1, KCNA1, KCNA6, KCNAB1, KCNC1, KCNE3, KCNIP3, KCNJ10, KCNJ2, KCNK2, KCNK6,
KCNQ3, KCNQ5, KCNS1, KCTD21, KCTD4, KDM4C, KDM5A, KDM7A, KHDC1, KHDC1L, KIAA0232, KIAA0513, KIAA1143, KIAA1549, KIAA1671, KIF14, KIF15, KIF27, KIF5B, KIRREL3, KLF11, KLF13, KLF9, KLHDC7A, KLHDC8B,
KLHL15, KLHL23, KLHL4, KLHL42, KLHL8, KMO, KMT5A, KPNA4, KRT5, KRT8, KRT82, KRTAP24-1, KSR1, KSR2, L1CAM, L2HGDH, L3MBTL2, LAMA4, LAMTOR5, LANCL1, LAPTM4B, LARP4, LCOR, LCORL, LDOC1,
LEFTY2, LGALS8, LGALSL, LHCGR, LHFPL2, LHX3, LIMD1, LIMD2, LIN28A, LIN28B, LINC00598, LINC02872, LIX1, LMO3, LMO7, LMTK1, LNPK, LONP2, LORICRIN, LPIN2, LPP, LRIG2, LRIG3, LRP1B, LRP4,
LRP8, LRPAP1, LRRC10, LRRC49, LRRC4B, LRRFIP2, LRRTM3, LSAMP, LSG1, LTBP2, LTN1, LY75-CD302, MAF, MAGEA5P, MAGOHB, MAGT1, MAK16, MAL, MALT1, MAMDC2, MANEA, MAOA, MAP3K1, MAP3K2, MAP3K21,
MAP3K7CL, MAP4, MAP4K3, MAPK1, MAPK6, MAPK9, MARCHF1, MARCHF7, MARF1, MARS2, MARVELD1, MASP1, MAST4, MBD2, MBD4, MBL2, MBNL2, MCC, MCF2L, MCM9, MCUR1, MECP2, MED10, MED13, MED28,
MEF2A, MEF2D, MEGF10, MESD, METTL16, METTL8, MGAT3, MGAT4A, MID2, MIEF1, MIF4GD, MINAR1, MINDY2, MIR646HG, MITF, MKLN1, MKRN1, MLF2, MMAA, MMAB, MMS22L, MR1, MRAS, MRC1, MRE11,
MRGBP, MRPL19, MRPL30, MRPL34, MRPL35, MRPL45, MRPS25, MRPS7, MRS2, MRTFB, MS4A1, MS4A4A, MSI1, MTCL1, MTDH, MTERF1, MTF1, MTFR1L, MTHFR, MTMR10, MTMR3, MTMR7, MTRNR2L3, MTRNR2L4, MTURN,
MTUS1, MUC21, MUC7, MVB12B, MVK, MXRA7, MYBL1, MYH15, MYLK3, MYO19, MYO6, MYSM1, N4BP2L2, NAALADL2, NABP2, NAP1L1, NAPEPLD, NAV1, NAV2, NBPF11, NCAM2, NCDN, NCS1, NDFIP2, NDUFAF4,
NDUFB6, NECAB1, NECAB2, NEDD1, NEDD4L, NEK3, NEO1, NEURL1, NEURL1B, NEXMIF, NFAM1, NFAT5, NFATC2IP, NFKBIA, NHS, NIT1, NKAPD1, NKIRAS2, NMBR, NME4, NME9, NMNAT2, NOL10, NOS1AP, NOSTRIN,
NOTCH2NLA, NPAS3, NPHS1, NPR3, NR2C1, NR2C2, NRARP, NRAS, NRG4, NRIP3, NRK, NRSN1, NRSN2, NRXN1, NSD1, NSD2, NSUN4, NTRK2, NUAK1, NUAK2, NUP98, NXPE3, NYNRIN, OAS2, OCM,
OCM2, ODF2L, OGN, ONECUT2, OOSP2, OPA1, OPA3, OPCML, OR13A1, OR2C3, OR51E2, OR7D2, OR9Q1, ORMDL1, OSBPL8, OSMR, OSTM1, OTUD4, OTUD6B, OTX1, OVOL1, OXNAD1, P2RY1, PABIR3, PABPC1L2A,
PABPN1, PACRGL, PADI2, PAFAH1B2, PAGR1, PAK1, PAK2, PALD1, PALM2AKAP2, PANK1, PANK2, PAPOLG, PAPPA, PARD3B, PARD6B, PARM1, PARP8, PARP9, PARPBP, PARS2, PARVA, PAX7, PBX1, PBX3, PCDH19,
PCDH7, PCYOX1L, PCYT1B, PDAP1, PDCL, PDE10A, PDE11A, PDE12, PDE1C, PDE2A, PDE7B, PDGFA, PDGFRA, PDK3, PDZD11, PEAK1, PEG10, PEG3, PES1, PEX5, PFKFB3, PFN2, PGAP1, PGM2L1, PGM3,
PHACTR1, PHACTR4, PHC3, PHF20, PHF6, PHF8, PHIP, PHKG2, PHTF2, PITHD1, PLAA, PLAG1, PLBD2, PLCB2, PLCH1, PLCXD1, PLEKHA2, PLEKHA8, PLEKHM3, PLIN2, PLN, PLPP6, PLXDC1, PLXNA1, PLXNA2,
PML, POF1B, POLH, POLR2D, POLR3D, POLR3G, POMT2, POTEM, PPARGC1A, PPIA, PPM1A, PPM1H, PPP1CB, PPP1R12B, PPP1R15B, PPP1R16B, PPP1R8, PPP1R9A, PPP2R1B, PPP2R2A, PPP2R3A, PPP6R2, PPT2, PPTC7, PRELID2,
PRICKLE1, PRICKLE2, PRKAG3, PRKCB, PRKG1, PRKX, PRLR, PRMT3, PROP1, PRP4K, PRPF38A, PRR23A, PRR3, PRRG1, PRSS12, PRTG, PRUNE2, PRXL2B, PSMA5, PSMB2, PTAFR, PTBP2, PTGDR, PTGER3, PTGR1,
PTK2, PTP4A1, PTPN11, PTPN14, PTPRB, PTPRC, PTPRD, PTPRG, PTTG1IP, PUM2, PURA, PVR, PXT1, QTMAN, R3HDM4, RAB11FIP4, RAB31, RACGAP1, RAD23B, RALBP1, RALGPS1, RALGPS2, RALY, RANBP10, RANBP2,
RANBP3L, RAP1GAP2, RAPGEF4, RAPGEF5, RARB, RARRES1, RASGRP1, RASL11B, RASSF3, RASSF8, RAVER2, RBBP4, RBFA, RBM12B, RBM15B, RBM26, RBM34, RBM8A, RBMS3, RBMX, RBPMS, RCC2, RD3, RDH10, RDH11,
RDH13, RDX, REDIC1, REG3G, RELL1, REPIN1, RET, RFC3, RFWD3, RGL2, RGPD5, RGPD6, RGPD8, RGS18, RGS6, RIC3, RICTOR, RIMOC1, RIMS3, RIN2, RIOK3, RLIM, RNASEH2B, RNF10, RNF111,
RNF20, RNF212, RNF220, RNF224, RNF24, RNF5, RNMT, ROCK1, RORA, RPGRIP1L, RPL35A, RPL36A, RPL39L, RPP14, RPP25L, RPP30, RPS27A, RPS6KA3, RSAD2, RSL1D1, RSPO2, RTCA, RTKN2, RTL8A, RTL8B,
RUFY1, RUFY3, RUNX1T1, RXFP2, S100B, S1PR1, S1PR3, SAMD12, SAMD4B, SAMD8, SAP30L, SARAF, SARM1, SATB2, SAXO2, SAXO6, SCAMP1, SCCPDH, SCD, SCHIP1, SCN3A, SCRT1, SCRT2, SCUBE2, SCUBE3,
SCYL2, SDCBP, SDE2, SDR42E1, SDR9C7, SEC14L1, SEC24A, SEMA3A, SENP1, SEPTIN2, SEPTIN3, SEPTIN7, SERF2, SERINC5, SERP1, SERPINB8, SERPINE1, SERTAD2, SESTD1, SF3A1, SFMBT1, SFT2D3, SFXN1, SFXN5, SGCB,
SGCD, SH2B3, SH3BGRL, SH3PXD2B, SHISA7, SHLD2, SHOC2, SHROOM3, SHROOM4, SIGLEC1, SIGLEC10, SIKE1, SIRT5, SKA1, SKI, SLC16A10, SLC18A2, SLC1A2, SLC22A5, SLC25A20, SLC25A22, SLC25A32, SLC25A44, SLC25A5, SLC26A3,
SLC26A4, SLC26A8, SLC2A10, SLC2A12, SLC30A6, SLC30A7, SLC31A1, SLC34A2, SLC35B1, SLC35D1, SLC35D2, SLC35E2A, SLC35E2B, SLC35F4, SLC36A1, SLC38A4, SLC39A9, SLC41A1, SLC44A5, SLC49A4, SLC4A7, SLC52A3, SLC5A3, SLC7A11, SLC7A7,
SLC8A2, SLC9A2, SLC9A6, SLC9B2, SLU7, SMAD4, SMAD6, SMAD9, SMARCAD1, SMARCC1, SMARCD1, SMC3, SMCHD1, SMCR8, SMG7, SMU1, SMURF1, SNAI3, SNAP91, SNCA, SNTB2, SNX16, SNX17, SNX24, SNX30,
SNX31, SNX4, SOCS4, SORCS1, SOX11, SOX12, SP100, SPATA18, SPATA6, SPATA8, SPIN1, SPINDOC, SPNS1, SPOCK2, SPON1, SPRED1, SPRING1, SPTSSA, SRD5A1, SRD5A3, SREK1IP1, SRGAP3, SRP9, SRRT, SRSF11,
SRY, SSC4D, SSR1, SSX2IP, ST6GAL2, STARD13, STAT2, STAT3, STAU2, STEAP2, STK35, STMP1, STX16, STX1B, SUDS3, SULT2A1, SUOX, SUV39H1, SUV39H2, SWSAP1, SYN2, SYNCRIP, SYNJ2BP, SYNPO2, SYNRG,
SYS1, SYT9, SZT2, TAC1, TACC1, TAF1C, TAF4, TAF4B, TAF5L, TAF8, TAFA5, TAFAZZIN, TAOK1, TATDN2, TBC1D12, TBC1D20, TBC1D3B, TBC1D3G, TBL1XR1, TBPL1, TBX15, TCF19, TCF7, TDRD6, TEAD1,
TEAD3, TENM1, TENT5A, TERF1, TET2, TEX19, TEX9, TFDP2, TFEC, TGFB1I1, TGFB2, TGFBR2, TGFBR3, THSD7A, THUMPD1, THUMPD2, TIFA, TIMM10B, TIMM23, TIMP3, TIPE1, TKTL2, TLCD4, TLL2, TLN1,
TLR2, TLR5, TMCO5A, TMEM121B, TMEM143, TMEM161B, TMEM181, TMEM196, TMEM212, TMEM217, TMEM242, TMEM245, TMEM25, TMEM268, TMEM33, TMEM50B, TMEM63C, TMEM72, TMEM86A, TMEM87A, TMLHE, TMOD2, TMOD3, TMTC3, TMX1,
TNFRSF19, TNKS, TNNI1, TNRC6B, TNS1, TOR1AIP2, TOX3, TP53I11, TP53INP1, TP63, TPD52, TPP1, TPST2, TRAF6, TRAK2, TRAM2, TRANK1, TREM1, TRERF1, TRHDE, TRIM13, TRIM14, TRIM29, TRIM32, TRIM34,
TRIM44, TRIM6, TRIM6-TRIM34, TRIM62, TRIQK, TRMT10A, TRMT13, TRMT1L, TRPA1, TRPC3, TRPM3, TSC1, TSPAN12, TSPAN14, TSPAN17, TSPAN18, TSPAN3, TTC39A, TTF2, TUB, TUBB1, TVP23A, TWF1, TXNDC12, TYRP1,
TYW5, U2SURP, UBA6, UBE2G2, UBE2R2, UBQLNL, UEVLD, UGT2A1, UGT2A2, UGT3A1, UHMK1, UHRF2, UNC119, UNC119B, UNC45A, UNC45B, UQCRB, UROC1, UROS, USP15, USP25, USP31, USP32, USP37, USP46,
USP48, USP6, UST, UTP14C, UTP15, UTP25, VAPA, VAX1, VCF1, VEZT, VGLL3, VIPAS39, VIRMA, VPS13A, VPS33A, VPS33B, VPS36, VPS37C, VSNL1, VTA1, VTI1A, WAC, WASL, WBP1, WDFY1,
WDHD1, WDR37, WDR5B, WDR73, WDR82, WDR88, WIPF1, WNK3, WNT2B, WSCD2, XAF1, XCL1, XIAP, XKR8, XPNPEP3, XPO4, XPO7, XRCC5, YAF2, YAP1, YIPF1, YIPF6, YOD1, YWHAZ, ZBED1,
ZBTB26, ZBTB34, ZBTB39, ZC3H6, ZC3HAV1, ZCCHC3, ZCCHC9, ZDHHC15, ZDHHC16, ZDHHC21, ZEB1, ZFP3, ZFYVE27, ZIK1, ZKSCAN1, ZKSCAN2, ZMAT3, ZMYM3, ZMYND11, ZNF106, ZNF148, ZNF182, ZNF200, ZNF208, ZNF215,
ZNF219, ZNF22-AS1, ZNF23, ZNF24, ZNF248, ZNF250, ZNF268, ZNF280D, ZNF281, ZNF286A, ZNF286B, ZNF287, ZNF329, ZNF33B, ZNF341, ZNF343, ZNF354A, ZNF385B, ZNF395, ZNF473, ZNF490, ZNF507, ZNF512, ZNF516, ZNF555,
ZNF557, ZNF569, ZNF577, ZNF586, ZNF605, ZNF606, ZNF609, ZNF652, ZNF655, ZNF660, ZNF670, ZNF681, ZNF689, ZNF704, ZNF710, ZNF784, ZNF81, ZNF814, ZNF821, ZNF850, ZNRF3, ZPLD1, ZSCAN30, ZSWIM1, ZXDC

Gene list: hsa-miR-196a
